# GOBP_OLEFINIC_COMPOUND_METABOLIC_PROCESS

Organism: Mus musculus
Source: MSigDB 2026.2.Mm, GO biological process

olefinic compound metabolic process

Members (208):
Abca4, Adh1, Adh4, Adh6a, Adh6b, Adh7, Afp, Ahr, Akr1b1, Akr1b10, Akr1b7, Akr1b8, Akr1c13, Akr1c18, Akr1c19, Akr1c21, Akr1c6, Aldh1a1, Aldh1a2, Aldh1a3, Aldh8a1, Alox12, Alox12b, Alox12e, Alox15,
Alox5, Alox8, Aloxe3, Awat2, Bco1, Bco2, Bglap, Bglap2, Bmp2, Bmp5, Bmp6, Cacna1h, Cel, Ces1a, Ces1b, Ces1c, Ces1d, Ces1e, Ces1f, Ces1g, Ces1h, Ces2a, Ces2c, Ces2e, Ces2g,
Ces2h, Clcn2, Cmtm2a, Creb1, Cthrc1, Cyp11a1, Cyp11b1, Cyp11b2, Cyp17a1, Cyp19a1, Cyp1a1, Cyp1a2, Cyp1b1, Cyp21a1, Cyp2a12, Cyp2a4, Cyp2a5, Cyp2b10, Cyp2b19, Cyp2b23, Cyp2b9, Cyp2c23, Cyp2c29, Cyp2c37, Cyp2c38,
Cyp2c39, Cyp2c40, Cyp2c50, Cyp2c54, Cyp2c55, Cyp2c65, Cyp2c66, Cyp2c67, Cyp2c68, Cyp2c69, Cyp2c70, Cyp2d10, Cyp2d11, Cyp2d22, Cyp2d26, Cyp2d34, Cyp2d9, Cyp2e1, Cyp2f2, Cyp2j11, Cyp2j12, Cyp2j13, Cyp2j5, Cyp2j6, Cyp2j7,
Cyp2j8, Cyp2j9, Cyp2s1, Cyp2t4, Cyp2u1, Cyp46a1, Cyp4a10, Cyp4a12a, Cyp4a12b, Cyp4a14, Cyp4a29, Cyp4a30b, Cyp4a31, Cyp4a32, Cyp4f14, Cyp4f15, Cyp4f18, Cyp4f40, Dab2, Dagla, Daglb, Dapl1, Dgat1, Dgat2, Dgkq,
Dhrs2, Dhrs3, Dhrs4, Dhrs7, Dhrs7l, Dhrs9, Dkk3, Dkkl1, Ednrb, Egr1, Ephx1, Ephx2, Fabp1, Fads1, Fancd2os, Ggcx, Gprc6a, Gpx1, Gpx4, Grin1, Gstm7, Gstp1, Gstp2, Gstp3, H6pd,
Hpgds, Hsd11b2, Hsd17b1, Hsd17b3, Hsd17b6, Hsd3b1, Inhba, Kcnma1, Lipe, Lrat, Mgll, Mgst3, Pla2g2f, Pla2g4a, Plb1, Pnlip, Pnpla2, Pnpla8, Ppargc1a, Prkg1, Prxl2b, Ptgds, Ptges, Ptges2, Ptges3,
Ptgis, Ptgs1, Ptgs2, Rbp1, Rbp4, Rdh1, Rdh10, Rdh11, Rdh12, Rdh13, Rdh14, Rdh16, Rdh16f2, Rdh19, Rdh5, Rdh7, Rdh8, Rdh9, Rest, Retsat, Rpe65, Scnn1b, Sco1, Scp2, Sdr16c5,
Sdr9c7, Sigmar1, Sphk1, Srd5a1, Srd5a2, Stard3, Stat5b, Wnt4

Exact source: GO:0120254
